Organism: Homo sapiens
Source: Harmonizome dataset HMDB Metabolites of Enzymes
Set type: metabolite
Association: protein-metabolite associations by manual literature curation
Measurement: association by literature curation

Genes (77):
PLA2G4E, LPCAT2, ATP10A, PLA2G5, LYPLA1, ATP8A2, PLA2G3, PLA2G4D, PLB1, ATP11C, CLC, PLSCR5, ARFGAP1, PCYT1B, ATP8A1, PLD3, PITPNM2, PLA2G4C, PLSCR4, CHKA, PTDSS1, ATP11B, PLTP, PEBP1, PLA2G1B,
PEMT, ATP8B4, CHPT1, LPCAT3, ATP11A, PLCD3, PLA2G4A, LPCAT1, PLA2G2A, ATP10B, PLSCR2, PLA2G4F, LYPLA2, BDH1, PLA2G2F, PITPNM3, PLD6, PLA2G4B, ATP8B1, ATP9A, ABCB4, CEPT1, PLSCR3, SCGB1A1, MOGAT2,
PNPLA6, LRAT, PITPNA, PLD2, PLD4, ATP8B3, PLA2G2D, PLA2G12B, SGMS1, PLA2G6, PLA2G2C, PITPNB, SGMS2, PCTP, ATP10D, LCAT, PLA2G2E, PLA2G15, PLA2G10, PEBP4, PITPNM1, PLA2G12A, PLD1, PLSCR1, APOA5,
PCYT1A, ATP8B2

Gene list: PC(20:2(11Z,14Z)/22:6(4Z,7Z,10Z,13Z,16Z,19Z))
Link: http://www.hmdb.ca/metabolites/HMDB08354
